# atr

Organism: Homo sapiens
Source: Harmonizome dataset GeneRIF Biological Term Annotations
Set type: biological term
Association: gene-biological term associations from literature-supported statements describing functions of genes
Measurement: association by literature curation

ATR serine/threonine kinase. The protein encoded by this gene belongs the PI3/PI4-kinase family, and is most closely related to ATM, a protein kinase encoded by the gene mutated in ataxia telangiectasia. This protein and ATM share similarity with Schizosaccharomyces pombe rad3, a cell cycle checkpoint gene required for cell cycle arrest and DNA damage repair in response to DNA damage. This kinase has been shown to phosphorylate checkpoint kinase CHK1, checkpoint proteins RAD17, and RAD9, as well as tumor suppressor protein BRCA1. Mutations of this gene are associated with Seckel syndrome. An alternatively spliced transcript variant of this gene has been reported, however, its full length nature is not known. Transcript variants utilizing alternative polyA sites exist. [provided by RefSeq, Jul 2008] (NCBI Entrez Gene Database, 545)

Genes (96):
AGTR2 ASF1A ATM ATR ATRIP BAX BCL6 BLM BRCA1 BRCA2 CCNE1 CDC6 CDK1 CDK2 CDKN1A CDKN2A CDT1 CHEK1 CHEK2 CLSPN DBF4 DCLRE1C DDB2 DTL ELAVL1
ERCC1 ETV1 EXO1 FANCA FANCD2 FHIT GADD45A GSK3B H2AX HELQ HIF1A HIPK2 HNRNPUL1 ITFG1 ITGAV MAPK1 MAPK3 MCPH1 MDC1 MIR185 MMAB MRE11 MSH2 MSH6 MUTYH
MYB NBN NEK1 NOS3 PARP1 PAXIP1 PCNA PLK1 PML POLH PPARG PPP2CB PPP2R1A PRKDC PTEN PTGS2 PVR RAD17 RAD50 RAD51 RAD9A RHNO1 RPA1 RPA2 SIAH1
SMARCAL1 SMG1 SRC STAT3 TERC TERT TIPIN TLK1 TOP1 TOPBP1 TP53 TP53BP1 UTP3 WEE1 WRN XPA XPC XRCC1 XRCC3 YWHAG ZBTB17
